PMC7599793 F1
Homo sapiens, Enrichr library PFOCR Pathways 2023

Study: PMC7599793
Set type: genes read from a pathway figure of a published paper
Resource: https://pfocr.wikipathways.org/

Genes (22):
SOX2, BCL9, P4HA2, SHH, ARNT, LRP5, VHL, GSKIP, IHH, NANOG, WNT9B, SUFU, AXIN2, LRP6, GLUL, APC, TWIST2, AHR, MYC, WNT2, SOX9, HIF1A
